Organism: Homo sapiens
Source: TISSUES (Jensen lab), knowledge channel; confidence from 1 to 5
Aspect: BrendaTissueOBO

Genes annotated directly (2):
- LCN1 (lipocalin 1): confidence 4, UniProtKB-RC
- SCGB2A1 (secretoglobin family 2A member 1): confidence 4, UniProtKB-RC

Term: tear
A drop of clear saline fluid secreted by the lacrimal gland and diffused between the eye and eyelids to moisten the parts and facilitate their motion.
Identifier: BTO:0001499
